NONHSAG031117
Homo sapiens, miEAA, NPInter mature

microRNAs (3):
hsa-miR-145-3p, hsa-miR-613, hsa-miR-665
